Organism: Homo sapiens
Source: Rat Genome Database disease ontology annotations
Evidence codes: IAGP association of genotype and phenotype

Genes annotated directly (1):
- INS (insulin): IAGP from OMIM; IAGP from ClinVar PMID:20133622; IAGP from ClinVar PMID:25741868

Disease: Permanent Neonatal Diabetes Mellitus 4
Identifier: DOID:9004407
Synonyms: PNDM4
Parent terms: is a permanent neonatal diabetes mellitus
